Organism: Nakaseomyces glabratus CBS 138
Source: Candida Genome Database phenotype annotations

Genes whose perturbation gives this phenotype (6):
- BRE1 (E3 ubiquitin-protein ligase BRE1): null, haploid, classical genetics, reduced mono-ubiquitination PMID:40850399
- UBP8 (ubiquitin-specific protease UBP8): null, haploid, classical genetics, H2B ubiquitination level higher than WT PMID:41481127
- SGF73 (deubiquitination module subunit SGF73): null, haploid, classical genetics, defective in histone H3 acetylation PMID:37844959
- SET2 (histone methyltransferase SET2): null, haploid, classical genetics, decreased trimethylation of histone H3 lysine 36 PMID:36108742
- UBP10 (ubiquitin-specific protease UBP10): null, haploid, classical genetics, H2B ubiquitination level higher than WT PMID:41481127
- RAD6 (E2 ubiquitin-conjugating protein RAD6): null, haploid, classical genetics, reduced mono-ubiquitination PMID:40850399

Phenotype: protein/peptide modification: decreased
The covalent modification of a specified protein.
